Gene list: Absent Pharyngeal Arches MP:0003874
Species: Mus musculus
Database: Enrichr library MGI Mammalian Phenotype Level 4 2024
Set type: genes associated with a phenotype
Resource: http://www.informatics.jax.org/

Genes (12):
- Aldh1a2 (aldehyde dehydrogenase family 1, subfamily A2)
- Arpc5 (actin related protein 2/3 complex, subunit 5)
- Chrd (chordin)
- Elp1 (elongator complex protein 1)
- Foxi3 (forkhead box I3)
- Hand2 (heart and neural crest derivatives expressed 2)
- Tbx1 (T-box 1)
- Otx2 (orthodenticle homeobox 2)
- Ovol2 (ovo like zinc finger 2)
- Pdpk1 (3-phosphoinositide dependent protein kinase 1)
- Pkn2 (protein kinase N2)
- Rdh10 (retinol dehydrogenase 10 (all-trans))
